BIN1 (Homo sapiens): relations recorded in curated interaction databases

BIN1 interacts with ABL1 (HPRD) [PMID 9356459]; ACTA1 (BioGRID) [PMID 26506308]; ACTG1 (BioGRID) [PMID 28893863]; ADGRA3 (IntAct) [PMID 31413325]; AHCY (IntAct) [PMID 28877994]; AMPH (IntAct/BioGRID/HPRD) [PMID 9315708, 9348539, 17762867, 28514442, 31413325, 33961781 and 1 more]; AP2A1 (BioGRID/HPRD) [PMID 9182529, 9280305]; AP2A2 (BioGRID/HPRD) [PMID 9195986, 10430869]; AP2M1 (HPRD) [PMID 17762867]; APP (BioGRID) [PMID 21832049]; APPL1 (IntAct/BioGRID) [PMID 23414517]; ASAP2 (HPRD) [PMID 15483625]; ATF6 (IntAct) [PMID 31413325]; ATF7IP2 (IntAct) [PMID 31413325]; ATXN2 (IntAct/HPRD) [PMID 16115810, 32814053]; BCAT2 (IntAct) [PMID 31413325]; BECN1 (BioGRID) [PMID 31211444]; BIN2 (IntAct/BioGRID) [PMID 10903846, 28514442, 33961781]; CACNA1C (IntAct/DIP) [PMID 20169111]; CALM1 (BioGRID) [PMID 27093085]; CALM2 (BioGRID) [PMID 27093085]; CALM3 (BioGRID) [PMID 27093085]; CBARP (BioGRID) [PMID 33961781]; CDC73 (BioGRID) [PMID 31815296]; CHMP4B (BioGRID) [PMID 28806752].
BIN1 interacts with CLIP1 (BioGRID) [PMID 19004523, 26506308]; CLTC (BioGRID) [PMID 9195986]; CLU (BioGRID) [PMID 25051234]; CTTN (IntAct) [PMID 28877994]; CUX1 (IntAct/BioGRID/HPRD) [PMID 16169070]; DENND1A (HPRD) [PMID 17762867]; DGUOK (IntAct/BioGRID) [PMID 26186194, 28514442, 33961781]; DHX9 (BioGRID) [PMID 31815296]; DLGAP4 (IntAct/BioGRID/HPRD) [PMID 16275660]; DNM1 (IntAct/BioGRID/HPRD) [PMID 9280305, 16275660]; DNM2 (BioGRID/HPRD) [PMID 15483625, 25350771]; DPM1 (IntAct) [PMID 31413325]; E2F1 (BioGRID) [PMID 25257171, 30733337]; EEF2 (BioGRID) [PMID 31815296]; EHBP1L1 (BioGRID) [PMID 26833786]; ELAVL1 (BioGRID) [PMID 19322201]; ENO1 (BioGRID) [PMID 22658674]; EPN1 (HPRD) [PMID 17762867]; EPS15 (HPRD) [PMID 17762867]; FBP1 (IntAct/BioGRID/HPRD) [PMID 16275660]; FCGR2A (BioGRID) [PMID 31211444]; FCGR3A (BioGRID) [PMID 31211444]; FHL1 (IntAct) [PMID 31413325]; FHL2 (BioGRID) [PMID 10906324]; G3BP1 (IntAct) [PMID 37100772].
BIN1 interacts with G3BP2 (IntAct) [PMID 37100772]; GAS6 (IntAct) [PMID 31413325]; GGA1 (IntAct) [PMID 37100772]; GLB1 (BioGRID) [PMID 31815296]; GNL3 (IntAct) [PMID 31413325]; GPM6A (BioGRID) [PMID 33961781]; GRB2 (IntAct) [PMID 17474147]; HDAC6 (BioGRID) [PMID 26643866]; HECTD1 (IntAct) [PMID 31413325]; HULC (BioGRID) [PMID 32572027]; HUNK (IntAct) [PMID 35914814]; HYOU1 (BioGRID) [PMID 22863883]; IGF2BP1 (BioGRID) [PMID 31815296]; IPO8 (IntAct/BioGRID) [PMID 26496610]; IRS4 (IntAct/BioGRID) [PMID 25036637]; ITCH (BioGRID) [PMID 26613292, 28235806]; ITGA1 (BioGRID/HPRD) [PMID 10094488]; ITGA3 (BioGRID/HPRD) [PMID 10094488]; ITGA6 (BioGRID/HPRD) [PMID 10094488]; KLF8 (IntAct/BioGRID) [PMID 26496610]; LIG1 (BioGRID) [PMID 35831314]; LRIF1 (IntAct) [PMID 31413325]; MAGOHB (BioGRID) [PMID 35831314]; MAP4K3 (HPRD) [PMID 11384986]; MAPT (IntAct/BioGRID) [PMID 23399914, 25051234, 26395440, 28755476, 35063084].
BIN1 interacts with MBNL1 (BioGRID) [PMID 21623381]; MOV10 (BioGRID) [PMID 22658674]; MTF2 (IntAct) [PMID 31413325]; MTM1 (IntAct/BioGRID) [PMID 23917616]; MYC (BIND/IntAct/BioGRID/HPRD) [PMID 10380878, 11306501, 15992821, 30253944, 31815296]; MYZAP (BioGRID) [PMID 26186194, 28514442, 33961781]; NAPA (IntAct) [PMID 28877994]; NAPG (IntAct) [PMID 28877994]; NCAPD3 (IntAct/BioGRID) [PMID 28514442, 33961781]; NECAP1 (HPRD) [PMID 17762867]; NECAP2 (HPRD) [PMID 17762867]; NFS1 (BioGRID) [PMID 35831314]; NONO (BioGRID) [PMID 31815296]; NUFIP1 (IntAct/BioGRID) [PMID 26186194, 28514442, 33961781]; NXF1 (BioGRID) [PMID 22658674]; PARP1 (IntAct) [PMID 31413325]; PAX6 (IntAct) [PMID 31413325]; PDE4D (BioGRID) [PMID 22863883]; PDK1 (BioGRID) [PMID 36068586]; PHGDH (IntAct) [PMID 28877994]; PIAS1 (IntAct) [PMID 31413325]; PIAS2 (IntAct) [PMID 31413325]; PIAS3 (IntAct) [PMID 31413325]; PKM (IntAct) [PMID 24606918, 31413325]; PLD1 (BioGRID) [PMID 10764771].
BIN1 interacts with PLD2 (BioGRID/HPRD) [PMID 10764771]; PLEKHA7 (IntAct) [PMID 28877994]; PLK1 (BioGRID) [PMID 31815296]; POLR2M (IntAct/BioGRID) [PMID 26186194, 28514442, 33961781]; PPL (IntAct) [PMID 31413325]; PSMA7 (IntAct) [PMID 31413325]; PTGER4 (IntAct/BioGRID) [PMID 28298427]; PTK2 (BioGRID/HPRD) [PMID 12558988]; PTPRD (IntAct) [PMID 31413325]; PWWP2A (IntAct) [PMID 31413325]; RAB24 (IntAct) [PMID 31413325]; RAB8A (BioGRID) [PMID 26833786]; RAB8B (BioGRID) [PMID 26833786]; RAC1 (BioGRID) [PMID 31871319]; RANBP2 (IntAct) [PMID 31413325]; RANBP3 (IntAct) [PMID 31413325]; RANBP3L (IntAct) [PMID 31413325]; RAP1A (BioGRID/HPRD) [PMID 15207703]; RBM12 (BioGRID) [PMID 22863883]; REPS2 (IntAct) [PMID 18647389]; RFX3 (IntAct/BioGRID) [PMID 20211142]; RIN2 (HPRD) [PMID 12972505]; RIN3 (IntAct/BioGRID/HPRD) [PMID 12972505, 31413325, 32552912, 35241726, 35271311]; RPL8 (IntAct) [PMID 31413325]; RPN1 (IntAct) [PMID 28877994].
BIN1 interacts with RPRD1B (IntAct) [PMID 28877994]; RPS6KA5 (IntAct) [PMID 31413325]; RPS6KC1 (IntAct) [PMID 31413325]; RPSA (IntAct) [PMID 28877994]; RRBP1 (IntAct) [PMID 28877994]; RSPRY1 (IntAct) [PMID 28877994]; RYR2 (IntAct) [PMID 31413325]; SAFB (IntAct) [PMID 28877994]; SAR1A (BioGRID) [PMID 35271311]; SDC4 (IntAct) [PMID 28877994]; SEC13 (IntAct) [PMID 28877994]; SEC23A (IntAct) [PMID 28877994]; SEC23B (IntAct) [PMID 28877994]; SEC24C (IntAct) [PMID 28877994]; SEH1L (IntAct) [PMID 28877994]; SEMA7A (IntAct) [PMID 28877994]; SEPHS1 (IntAct) [PMID 28877994]; SEPTIN2 (IntAct) [PMID 28877994]; SEPTIN7 (IntAct) [PMID 28877994]; SERPINH1 (IntAct) [PMID 28877994]; SET (IntAct) [PMID 28877994]; SETD1A (IntAct) [PMID 28877994]; SF1 (IntAct) [PMID 28877994]; SFPQ (IntAct/BioGRID) [PMID 28877994, 31815296]; SGF29 (IntAct) [PMID 28877994].
BIN1 interacts with SGTA (IntAct) [PMID 28877994]; SH3GL1 (IntAct) [PMID 28877994]; SH3GL2 (HPRD) [PMID 9315708]; SH3GLB1 (HPRD) [PMID 12456676]; SH3KBP1 (IntAct) [PMID 28877994]; SHKBP1 (IntAct) [PMID 28877994]; SHMT2 (BioGRID) [PMID 22658674]; SIPA1L3 (IntAct) [PMID 28877994]; SLBP (IntAct) [PMID 28877994]; SMCHD1 (IntAct/BioGRID) [PMID 31413325, 35271311]; SMN1 (IntAct) [PMID 28877994]; SMN2 (IntAct) [PMID 28877994]; SMTN (IntAct) [PMID 28877994]; SNAP91 (HPRD) [PMID 17762867]; SNAPIN (IntAct/BioGRID) [PMID 23414517]; SNCA (BioGRID) [PMID 36634849]; SNRNP70 (IntAct) [PMID 28877994]; SNW1 (IntAct) [PMID 28877994]; SNX4 (IntAct/BioGRID/HPRD) [PMID 12668730, 31413325]; SNX9 (IntAct) [PMID 28877994]; SORBS1 (IntAct) [PMID 28877994]; SORBS2 (IntAct) [PMID 28877994]; SOS1 (IntAct/BioGRID/HPRD) [PMID 9182529, 32203420]; SOS2 (BioGRID) [PMID 9182529]; SPINT1 (IntAct) [PMID 28877994].
BIN1 interacts with SPTAN1 (IntAct) [PMID 28877994]; SPTBN1 (IntAct) [PMID 28877994]; SQSTM1 (IntAct) [PMID 28877994]; SRC (IntAct) [PMID 28877994]; SRRM2 (IntAct) [PMID 28877994]; SRRT (IntAct) [PMID 28877994]; SSR1 (IntAct) [PMID 28877994]; ST3GAL5 (IntAct) [PMID 31413325]; STOML2 (IntAct) [PMID 28877994]; STON2 (IntAct) [PMID 28877994]; STXBP1 (IntAct) [PMID 31413325]; SYN1 (BioGRID/HPRD) [PMID 10899172]; SYNE1 (BioGRID) [PMID 26506308]; SYNE2 (BioGRID) [PMID 26506308]; SYNJ1 (HPRD) [PMID 9341169, 17762867]; SYNJ2 (IntAct) [PMID 31413325]; SYNRG (BioGRID) [PMID 35831314]; TNK2 (BioGRID) [PMID 19144635]; TP73 (HPRD) [PMID 11709703]; TRIM25 (BioGRID) [PMID 29117863]; TRIM67 (BioGRID) [PMID 36215168]; TSNAX (IntAct) [PMID 31413325]; UBC (BioGRID) [PMID 17244534]; UBE2I (IntAct) [PMID 31413325]; UBE2O (BioGRID) [PMID 36068586].
BIN1 interacts with VPS18 (IntAct/BioGRID) [PMID 26496610]; WASL (BioGRID) [PMID 25262827]; WBP2 (IntAct) [PMID 31413325]; XRCC4 (IntAct/BioGRID/HPRD) [PMID 16275660]; XRCC5 (BioGRID/HPRD) [PMID 17671430]; XRCC6 (BioGRID/HPRD) [PMID 17671430]; YEATS2 (IntAct) [PMID 31413325]; YWHAB (BioGRID) [PMID 35271311]; YWHAZ (BioGRID) [PMID 35271311]; ZBTB3 (IntAct/BioGRID) [PMID 20211142]; ZNF251 (IntAct) [PMID 31413325]; ZNF451 (IntAct) [PMID 31413325]; ZNF518A (IntAct) [PMID 31413325].
BIN1 is in a complex with EHBP1 (CORUM) [PMID 26833786]; MYC (IntAct) [PMID 8782822, 10412034, 14681455, 15992821]; RAB8A (CORUM) [PMID 26833786].